microRNA set: FBXL13
Species: Homo sapiens
Database: miEAA, miRTarBase mature

microRNAs (48):
hsa-miR-548s hsa-miR-4477a hsa-miR-320d hsa-miR-548ae-3p hsa-miR-548ac hsa-miR-4716-5p hsa-miR-548am-3p hsa-miR-3170 hsa-miR-548ah-3p hsa-miR-548z hsa-miR-548ay-3p hsa-miR-4755-3p hsa-miR-548bb-3p hsa-miR-548aj-3p hsa-miR-3149 hsa-miR-548at-3p hsa-miR-4781-3p hsa-miR-6855-5p hsa-miR-548h-3p hsa-miR-6890-5p hsa-miR-4647 hsa-miR-4662b hsa-miR-941 hsa-miR-548ap-3p hsa-miR-548d-3p
hsa-miR-320a-3p hsa-miR-548t-3p hsa-miR-588 hsa-miR-4701-5p hsa-miR-548aa hsa-miR-4426 hsa-miR-4775 hsa-miR-193b-5p hsa-miR-9-3p hsa-miR-4429 hsa-miR-21-5p hsa-miR-3187-3p hsa-miR-4435 hsa-miR-590-3p hsa-miR-548aq-3p hsa-miR-548j-3p hsa-miR-320c hsa-miR-548x-3p hsa-miR-4735-5p hsa-miR-320b hsa-miR-197-3p hsa-miR-548as-3p hsa-miR-590-5p
